# Oridonin

Organism: Homo sapiens
Source: DSigDB
Evidence: PubChem bioassay activity

Targets (7):
- ABHD5 (abhydrolase domain containing 5, lysophosphatidic acid acyltransferase)
- CFTR (CF transmembrane conductance regulator)
- EPAS1 (endothelial PAS domain protein 1)
- HIF1A (hypoxia inducible factor 1 subunit alpha)
- HNF4A (hepatocyte nuclear factor 4 alpha)
- PLIN5 (perilipin 5)
- PRMT1 (protein arginine methyltransferase 1)
